microRNA: gga-miR-6556-5p
Species: Gallus gallus
Database: miRDB v6.0
Method: targets predicted by MirTarget, scored from 50 to 100; a score above 80 is most likely real

Predicted targets, score 80 to 90 (41):
ACADSB, ADAL, ATG4B, B3GNT9, BEND4, BORCS7, C16orf96, CCDC13, CCNT2, CFAP144, CLDN34, CYP2R1, DCAKD, EFCC1, GGT7, GPBP1L1, GRB10, HDHD5L, KCNA6, KLHL41, LMX1B, LRRC56, LYN, MARCHF4, MITD1,
PLXNA4, PSD3, RMDN2, RNGTT, SERF1A, SHISA1, SLC27A4, SYPL1, SYT13, TDRD15, TXNRD2, UBE2Q2, UNC5D, VEGFC, VSX1, WASF3

Predicted targets, score 90 to 100 (12):
- ZSWIM6 (zinc finger SWIM-type containing 6)
- TMEM168 (transmembrane protein 168)
- SLC9A8 (solute carrier family 9 member A8)
- ARRDC3 (arrestin domain containing 3)
- SNAP47 (synaptosomal associated protein 47)
- FOXO1 (forkhead box O1)
- FGF6 (fibroblast growth factor 6)
- KCNK2 (potassium two pore domain channel subfamily K member 2)
- AMER1 (APC membrane recruitment protein 1)
- SLC7A14 (solute carrier family 7 member 14)
- CSF3R (colony stimulating factor 3 receptor)
- RBMS3 (RNA binding motif single stranded interacting protein 3)

Transcript models since retired from RefSeq, score 80 or more (13):
XM_015275300, XM_015280708, XM_015283710, XM_004940780, NM_001012921, XM_004949600, XM_015283382, XM_015291008, XM_004941395, XM_004948496, XM_015278701, XM_004939091, XM_015276923
